ZNF552 (zinc finger protein 552)
Homo sapiens, ChEA3 tissue library, lung

Content: genes co-expressed with the factor in samples of this tissue

Co-expressed genes (300):
PATJ, RP11-1023L17.1, LRIG2, RP11-124D2.7, ZNF808, CTD-3105H18.18, SMG1P1, ZNF587, AHI1, ANKRD36, LRBA, BAZ2B, DPY19L1P1, COA1, RP11-255H23.2, ZNF626, CBR4, SNX13, NOTCH2NLA, RANBP17, RP11-504P24.3, ZNF544, HMBOX1, KMT2C, ZNF254,
ZNF814, HIBCH, BPTF, NBEAL1, MAP3K13, KIF27, AKAP9, BRWD1, BPHL, ZNF91, ALG13, ZNF442, CPLANE1, ZNF586, ZNF141, ZNF460, KIAA0825, GCC2, RP11-687F6.4, NUP42, RP11-1264N5.1, SCAPER, DLEU1, PCCA, BMS1P1,
SMIM8, ZNF761, LRRC37A4P, PHIP, NPIPB4, ZFP14, TVP23C, ZBTB37, SMG1, DNAH14, STAG3L3, ZNF451, CRYZL1, SMG1P3, ERV3-1, ARHGEF38, ZNF107, ASH1L, LRRC37B, AC004980.7, KCNJ13, SPDYE5, DPH6, TOGARAM1, ZNF233,
TMEM161B, ZNF417, CSPG4P12, ZC3H6, MTPAP, NAA16, HELZ, SMG1P4, VPS13C, ANKRD36B, ZNF234, ATAD2B, AP000769.1, IKZF2, C1orf167, TCEA3, ZNF43, AC159540.14, GAPDHP39, CAPN7, EPC1, ZNF680, ZNF37A, FBXL20, UHRF2P1,
PRSS48, RP11-274B21.1, SLC68A1, SIGLEC11, ANKRD36C, TYW1B, SYTL2, LRRC37A2, SPICE1, PRR15L, MDM4, ETF1P2, CCDC144BP, FMO9P, RP11-124L9.1, ALMS1, ZIM3, SFXN2, TMEM14EP, NIPBL, SAR1B, ZNF782, CTD-2245F17.3, ZNF321P, ALOX12P2,
SLC60A2, SPDYE16, ANKRD10, BMS1P2, LCOR, ZNF514, TRNT1, AC129778.2, GTF2IP12, ZNF160, YAE1, VPS13B, TSPYL6, TTC6, RP11-619A10.1, ZNF207, NDUFAF6, ZNF678, SPAG16, GUSBP1, RP11-392P7.1, TRMT44, RICTOR, ARL17B, BIRC6,
ZSCAN25, CFAP221, SMYD4, AC098831.4, RP11-829H16.5, CSTL1, MIA3, GPATCH2L, IFT38, MKRN5P, DIP2C-AS1, CEP350, LRRC31, AP000347.2, RBM12B, MTBP, TMEM68, RP11-384L8.2, FTLP8, RP11-360O19.5, ACTR3C, SRP19, RPL17P17, CCSER1, SLC35D4,
LRP2BP, FRYL, ZNF486, TAS2R30, TRIM13, IGBP1P1, MPV17L, METTL8, VMA12, POLR1HASP, ZNF700, PFN1P2, YBX1P7, RP11-162G10.1, DFFA, AC002429.4, RPL21P10, CFL1P1, RPL5P23, LRRC74B, ZNF85, SHPRH, CTD-2026D20.3, CHD9, RRN3P1,
MIOS, TTN, RP11-226E21.4, ZNF566, RALGAPA2, ARID4B, ZNF551, CTD-2206N4.4, ZNF708, FHIP1A, RPS20P22, DEPTOR, SZT2, KIF3A, THAP6, RALGPS1, UBN2, ZNF33A, AC098826.5, NCOR1, MLYCD, ANKRD45, PEX13, MACC1, DDX3P1,
MAGI2, ZNF93, ZNF529, ZBED11, TTC21B, CWF19L2, MED28, PDXDC2P, DOP1A, KRIT1, ACAD8, RSBN1L, DNAH11, C1GALT1, ZNF117, SLC35F5, ATP13A4, THADA, ETFBKMT, AC011242.5, SMIM14, ARID1B, PSMG4, NKTR, NAPEPLD,
MTRNR2L11, EMSY, TIGD1, ULK4, VPS13A, RPL31P20, PPIAP13, RP11-43F13.1, HYCC2, AC024560.3, GDAP2, DBT, SULT1C2, PTPN4, AGO3, RAB3D, FAM161B, CCDC200, RP11-188C12.2, ZNF292, POLR2J3, NPM1P34, USP34, RDH13, MTERF1,
BOLL, ZNF12, SLC71A3P, VPS13D, UBR2, TTLL2, NPIPB5, AKAP13, POLM, TMPRSS11BNL, RAPGEF6, SPATA31G1, ZBED6, PTPN3, RP11-368M16.6, N4BP2L2, ZNF559, GTF2H2C, CXADR, GOLGA2P5, LIX1, AP000797.2, BDH1, STXBP4, RP11-358D17.1
